# Etv5 (ets variant 5) (part 1 of 2)

Organism: Mus musculus
Source: UniBind robust binding sites
Method: ChIP-seq peaks with a well-placed motif match, within 1000 bases of a transcription start site; from most of the collection's experiments

Genes with a site, most supported first (3996):
Tsga10, Gm26805, Abi2, Chpf, Tmem198, Stk11ip, Trip12, Atg16l1, Hjurp, Insig2, Gm37174, Ivns1abp, ENSMUSG00000100954, Ccdc181, Pou2f1, Gm26665, Katna1, Shprh, Mtcl3, ENSMUSG00000056316, Atg5, Cdc34, Rexo1, Dohh, Ube2n,
Cct2, Llph, Tbk1, Sfi1, Gm12735, Dbnl, Ccm2, Gm24000, Ublcp1, Natd1, Eif5a, Ovca2, Fbxo47, Gm11630, Ern1, Cep95, Ddx5, Psmd12, Mtnap1, Vcf1, H3f3b, Endov, A930037H05Rik, Smc6, Gen1,
Nol10, ENSMUSG00000114024, Adam17, Gm49586, Etv1, 9330151L19Rik, Gm49383, Vti1b, Srsf5, ENSMUSG00000112880, Efcab11, Tdp1, Net1, Wdr37, Gm48374, Zkscan8, H4c9, ENSMUSG00000113440, Exoc2, ENSMUSG00000056257, Tut7, ENSMUSG00000114354, Ercc6l2, Zfyve16, Cdk7,
Srek1, Tasor, Selenok, Ap5m1, Exoc5, Ska3, Mrpl57, Tm9sf2, ENSMUSG00000085615, Zfp623, Scrib, Zfp7, Gm49527, Mief1, Prkag1, Gm17349, ENSMUSG00000116250, Slc61a1, Gspt1, Mir1945, Ercc4, Thap7, Gm49785, Parl, Dvl3,
Gm16618, Mb21d2, Timmdc1, Atg3, Slc35a5, Gabpa, Atp5pf, Hemk2, Cct8, B130034C11Rik, Donson, Gm10785, Mrpl18, Tcp1, Wdr27, 1600012H06Rik, Lnpep, Zfp946, Uqcc4, Stub1, ENSMUSG00000097305, Daxx, BC051226, Mrps18b, Ppp1r10,
Hsp90ab1, Myl12b, Myl12a, Gm49909, Prepl, Camkmt, Epc1, Mir1893, Gm28529, Ino80c, Srp19, Gm50199, Sra1, Pggt1b, C330018D20Rik, Rps14, Hmgxb3, Seh1l, Gm26910, Mbd2, Sf3b2, Gm50203, Prdx5, Trmt112, Mta2,
Sdhaf2, Cpsf7, Zfp518a, Mir8092, Scd1, Pdcd11, Atp5mk, Smndc1, ENSMUSG00000117768, Dnajc1, Surf6, Dync2i2, Lrrc8a, ENSMUSG00000100747, Fubp3, Fbxw2, Arl6ip6, Prpf40a, Rbm45, Arhgap1, Zfp408, Eif3m, Ccndbp1, Chchd5, Itpa,
Ttpal, Zfp335, Zfp335os, Ddx27, Slc9a8, Rtf2, LOC118568483, Adrm1, Fndc11, Eif5a2, 1700112D23Rik, Ccnl1, Gm37305, Ube2q1, 4632404H12Rik, Zfp687, ENSMUSG00000085956, Nras, Rtca, Dbt, Trmt10a, Mttp, Prkacb, Zzz3, Ubxn2b,
Lyrm2, Dnaja1, Mir207, Bag1, Chmp5, Tex10, Plaa, AU040320, Ncdn, Taf12, Mtfr1l, Crocc, Necap2, Exosc10, Rer1, Morn1, Cdk11b, Gm16023, Gm29254, Nom1, Ube3c, Rbks, Babam2, Yes1, ENSMUSG00000107277,
Ncapg, 1600023N17Rik, Utp3, Hnrnpd, Pkd2, Git2, Vps37b, ENSMUSG00000106261, Pomp, ENSMUSG00000097321, Cep41, Ssbp1, Smarcad1, Serbp1, Gm1070, Tprkb, Nat8f1, Sec61a1, Gm44430, Gt(ROSA)26Sor, Tada3, Arpc4, Jagn1, Rpl32, Snora7a,
Hnrnpf, Gm43863, Kdm5a, Zfp384, Caprin2, Amn1, Zfp865, Epn1, Ccdc97, Psmd8, Zfp175, Gm44818, Nr1h2, Sergef, Polg, ENSMUSG00000108599, Crebzf, Xpo6, Ppp4c, Zfp668, Zfp646, Kat8, Mak16, Cdkn2aip, E030037K01Rik,
Tmem192, Gm45242, Kxd1, Babam1, Fam32a, Ap1m1, Cherp, Usp38, Elmod2, Dnajb1, Lonp2, Bbs2, Ciao2b, Mon1b, Tsnax, Mtmr2, Dnmt1, Fdx2, Gm49373, Pih1d2, Nkapd1, Hmg20a, Peak1, Arid3b, Rab11a,
Ccpg1, Pierce2, Rassf1, Arih2, Ap1s2, Tcea1, Snhg6, Ormdl1, Pms1, Gm28778, Osgepl1, Hspd1, Hspe1, Mob4, Bzw1, ENSMUSG00000093843, Arpc2, Ttll4, Fbxo36, Armc9, Ube2f, Per2, Asb1, Dtymk, Clasp1,
Gm27184, Tmem185b, Actr3, Mcm6, Elk4, Zbed6, Zc3h11a, Adipor1, Ddx59, 9230116N13Rik, Dhx9, Aldh9a1, Usf1, Pigm, Cox20, ENSMUSG00000086350, Taf1a, Rmnd1, Dcph1, Rps12, Gm23130, Rpf2, Gtf3c6, ENSMUSG00000065870, Snord3a,
LOC100504180, Septin10, Sowahc, Sgpl1, Fam241b, Ddx50, Tfam, Pofut2, Gm10941, Ptbp1, E130317F20Rik, Sbno2, Rps15, Mbd3, Csnk1g2, Dot1l, Nopchap1, Appl2, Scyl2, 1500026H17Rik, Cpsf6, Mdm2, Mirlet7i, ENSMUSG00000112237, Mon2,
Pip4k2c, Myl6b, Zc3h10, Ascc2, Thoc5, Ykt6, Tbrg4, Fignl1, Ppp3r1, Actr2, B3gnt2, ENSMUSG00000092626, Usp34, Ppp4r3b, ENSMUSG00000086725, Cfap36, Prorsd1, ENSMUSG00000085165, Psme4, Mpg, Pank3, Med7, Sec24a, Hspa4, Slc36a1,
Sh3bp5l, Zfp672, Iba57, Akap10, Tvp23b, Ntn1, Ndel1, Eif4a1, Pfn1, Txndc17, 4933427D14Rik, Gm57849, Nsrp1, Mir423, Poldip2, Vma12, Nf1, Utp6, Crlf3, Aatf, Myo19, Pigw, Cltc, Gm37179, Sp2,
Mrpl10, Lrrc46, Krt10, Eif1, Odad4, Dnajc7, Nkiras2, Rpl27, Tmem106a, Snhg20, ENSMUSG00000088529, Mir6516, Usp36, Cant1, Mrpl12, Mcrip1, Arhgdia, ENSMUSG00000102881, Alyref, Anapc11, Sirt7, Mir6936, Wdr45b, Cenpo, Ptrhd1,
Ncoa1, Wdr35, ENSMUSG00000113370, Gm47012, Psma6, Tmx1, Arid4a, 3110056K07Rik, Ppm1a, Fntb, Churc1, Psen1, Gpatch2l, Gtf2a1, Ddx24, Papola, Tbce, Zfp184, Gm11280, Gm33489, Ippk, Sptlc1, Rnf44, Rab24, Hnrnpa0,
Qng1, Cdk20, ENSMUSG00000113696, Srd5a1, Nsun2, Exoc3, Rfesd, Tmem167, Xrcc4, Serinc5, Ankra2, Utp15, Ptcd2, Mrps27, Sec24c, Dph3, Oxnad1, Mapk1ip1l, ENSMUSG00000114977, Tmem260, Mrpl52, Lrp10, ENSMUSG00000115767, Mtmr6, Extl3,
Bnip3l, Ccar2, Fhip2b, Dmtn, Itm2b, Ndfip2, Ubac2, ENSMUSG00000102112, Rpl37, Brix1, Rad1, Dnaaf11, Exosc4, Ppp1r16a, Zfp251, Adsl, Ep300, ENSMUSG00000080527, ENSMUSG00000103520, Ccdc134, Selenoo, Sco2, Alg10, Mir7648, Pfkm,
Senp1, ENSMUSG00000097150, Kansl2, Cbx5, Adcy9, ENSMUSG00000076258, Parn, Rrn3, Rimbp3, Slc25a1, Eif4g1, Lpp, Lsg1, Wdr53, Fbxo45, Pcyt1a, Rubcn, Zfp148, 1700007L15Rik, Senp7, Arl6, 4930547E14Rik, Mrpl39, Usp16, A930006K02Rik,
Gm49626, Gm49625, Setd4, Chaf1b, Hlcs, Tulp4, Pdcd2, Atp6v0c, Rnps1, D330041H03Rik, Zbtb9, Gm50253, Hmga1, Gm49774, Def6, Csnk2b, Gpank1, Bag6, Ddx39b, Gm22589, Pou5f1, Gnl1, Prr3, Trim39, Slc35b2,
Cul7, Rrp36, Sgo1, Sh3gl1, Micos13, Crb3, Washc1, ENSMUSG00000073374, Birc6, Rmdn2, Hnrnpll, Pigf, Cript, Kif5b, ENSMUSG00000117519, Riok3, Zfp24, Iws1, Ercc3, Srfbp1, Phax, Aldh7a1, Lmnb1, Rbm22, Csnk1a1,
Fbxo38, Spink10, Pias2, Haus1, Ctdp1, Gm50209, Cox8a, Tmem179b, Eml3, Rom1, Tmem138, Cyb561a3, Patl1, Tjp2, Pum3, Minpp1, Gm54639, Atad1, Kif20b, Tm9sf3, Npm3, Gm15491, Shoc2, Bbip1, Fhip2a,
B230217O12Rik, Eif3a, Taf3, ENSMUSG00000103570, Mindy3, 4921504E06Rik, Pdss1, ENSMUSG00000069136, Acbd5, Tmem250, Pmpca, Entr1, Ddx31, Gtf3c4, Cfap77, Mrrf, Rbm18, Arpc5l, Stam2, Hat1, Gpr155, ENSMUSG00000087176, Mtx2, Hnrnpa3, Gm24574,
Nfe2l2, E030042O20Rik, Zc3h15, Ddb2, Slc35c1, Cstf3, Mpped2, Arl14ep, Arhgap11a, Spred1, Tmem87a, Ganc, Ubr1, Tmem62, ENSMUSG00000105465, Tubgcp4, Zscan29, Serf2, Golm2, Gm14019, Spg11, Gabpb1, ENSMUSG00000098024, Usp8, Vps16,
Pced1a, Mrps26, 4930473A02Rik, Tmem230, Xrn2, Bcl2l1, Asxl1, 2500004C02Rik, Cnbd2, Scand1, Tgif2, 5730471H19Rik, Src, Dnttip1, Wfdc3, Stau1, Ube2v1, ENSMUSG00000086348, Cass4, Ythdf3, Zfp639, Ttc14, Cetn4, Bbs12, Gm43439,
4930577N17Rik, Elf2, Dhx36, Tiparp, 4931440P22Rik, ENSMUSG00000074513, Prss48, Cks1b, Shc1, Atp8b2, Mcl1, Polr3gl, Nudt17, Rnpc3, Abcd3, Gar1, Aimp1, Tbck, Bcl10, Usp33, Srsf11, Virma, Fbxl4, Slc35a1, Aco1,
Tln1, Creb3, Leprot, Mier1, Dnai4, Gm12746, Ppih, Ppcs, Zmynd12, Smap2, Cap1, Bmp8a, Yrdc, 1110065P20Rik, Adprs, Srsf4, Snora73a, Snhg3, Syf2, Lypla2, Pla2g2c, Ubxn10, Pla2g5, Ubr4, Szrd1,
Zfp985, Vamp3, Lrrc47, Faap20, Mrpl20, Ccnl2, Noc2l, Dmtf1, Orc5, 6030443J06Rik, Ctbp1, Maea, Tada2b, Cfap184, Tmem33, Gm40314, Slain2, ENSMUSG00000052154, Exoc1, Rchy1, Thap6, 2010109A12Rik, Ccni, Sec31a, Mrps18c,
Helq, Gm43511, ENSMUSG00000097877, Dr1, Fbrsl1, Gm42596, Ep400, Gm15559, Sart3, Iscu, Gltp, Spring1, Rnft2, Mphosph9, Mtrfr, Ubc, Gm10382, Aacs, Gtf2ird2, Bcl7b, Ssc4d, Plod3, Znhit1, Wipi2, Actb,
Rnf216, Zfp316, BC030343, Ints15, Gm42501, Rac1, N4bp2l2, Rpa3, Umad1, Gm45062, Wasl, Tnpo3, Slc37a3, Mkrn1, Gm10244, Adck2, Cul1, ENSMUSG00000052241, Lsm5, Mad2l1, Kdm3a, Pole4, Dguok, Nagk, Spr,
Dusp11, 4930553P18Rik, Snrpg, Snrnp27, Ccdc174, Gm44712, Thumpd3, Gm43868, Setd5, Tamm41, Csgalnact2, Il17ra, Bcl2l13, Phb2, Emg1, Ing4, Gm44597, Ddx47, Pyroxd1, Fgfr1op2, Ints13, Mrps35, Syt5, Ppp6r1, Gm44878,
U2af2, Gm45133, Zfp787, Gm45841, Gm36371, Clcn4, Mir5620, Rps5, Ercc1, Clasrp, Zfp60, Fbl, ENSMUSG00000109015, Rps16, ENSMUSG00000077711, Zfp568, Cox6b1, Dpy19l3, Odad1, Gm45442, Btbd1, Lamtor1, Tomt, Trim68, Rpl27a,
Ccp110, Tnrc6a, Atxn2l, Bola2, Slx1b, Armc5, Zfp696, Wdr11, Sirt3, Psmd13, Cttn, Gm14376, Gm7461, Gm6410, Naxd, Champ1, Pomk, Zfp781a, Zfp868, Ndufa13, Tssk6, Ssbp4, Gm45546, Lsm4, Pik3r2,
ENSMUSG00000100691, Map1s, Ocel1, Zfp709, Dcaf15, Mri1, Itfg1, Phkb, Chd9, Setd6, Terb1, Sntb2, Txnl4b, Dhx38, Cog4, Sf3b3, Exosc6, Atmin, Zdhhc7, A130014A01Rik, Ankrd11, 2810013P06Rik, Spg7, Chmp1a, Spata33,
Cog2, Dync2h1, Chordc1, Zfp266, Ppan, Msantd2, Tbrg1, Arhgef12, Mpzl3, Gm48840, Pafah1b2, Gm5617, Rbm7, Pts, Gm47077, Fbxo22, Ubl7, Bbs4, Arih1, Dpp8, Tpm1, Mindy2, Cdc50a, 4930429F24Rik, U2surp,
Gm28424, ENSMUSG00000102097, Gmppb, Usp4, Pfkfb4, Gm38004, Elp6, Kif9, Klhl18, Trim71, Cmc1, Gm17399, Rpsa, Mobp, Nktr, Ppp2r3d, Slc25a5, Cul4b, Atp7a, Cstf2, Phf8, Tcf24, ENSMUSG00000104025, Mcm3, Lmbrd1,
Zfp451, Unc50, Coa5, Bivm, Gm28323, Hibch, Dnah7a, Coq10b, ENSMUSG00000103030, Sumo1, Glb1l, Stk16, Itm2c, Eif4e2, Ing5, Fam174a, Tsn, Epb41l5, Eif2d, Lemd1, Mdm4, Gm29257, Ppp1r15b, Gm26616, Rabif,
Swt1, Trmt1l, Edem3, 2810414N06Rik, Gm25336, Zbtb37, Gas5, Gm26224, Cenpl, Dars2, Klhl20, Pigc, Gm38304, Cfap126, Ndufs2, Pfdn2, Nit1, Ncstn, Copa, Gm38293, Cnih3, Gm5533, Disp1, Slc30a10, Gm2061,
Cenpf, Flvcr1, Zbtb2, Mtrf1l, ENSMUSG00000019865, Vta1, Ahi1, Tbpl1, LOC139637970, Echdc1, ENSMUSG00000110830, Hddc2, Slc60a2a, Zbtb24, Afg1l, Snx3, Ostm1, Gm29245, Pdss2, Crybg1, Slc25a16, Dna2, Herc4, ENSMUSG00000045391, Nrbf2,
Cdk1, Rab36, Lss, Pwp2, Tpgs1, 2310011J03Rik, Adat3, Scamp4, Gm4924, Fbxo7, ENSMUSG00000097692, Gnptab, Actr6, Metap2, Socs2, Ccdc59, Mettl25, Tmbim4, Lemd3, Tspan31, A730063M14Rik, R3hdm2, Rnf41, Ikzf4, Cdk2,
Pym1, Dnajc14, Gm18755, Sf3a1, Ccdc157, Ap1b1, Polm, Nudcd3, A730071L15Rik, Zmiz2, Etaa1, ENSMUSG00000086468, Mtif2, Rhbdf1, Mat2b, Clint1, Cyfip2, Trim41, Zfp62, Mgat1, Mapk9, Hnrnpab, N4bp3, D930048N14Rik, Ube2b,
Gm12204, Vdac1, Rapgef6, Lyrm7, Atox1, Galnt10, 2810021J22Rik, Obscn, 4930412M03Rik, Dhrs7b, Tmem11, Ncor1, Zkscan6, Adprm, Sco1, Borcs6, ENSMUSG00000072809, Per1, Cntrob, Trappc1, Cyb5d1, Naa38, Trp53, Mpdu1, Mir1934,
Phf23, Slc25a11, Rnf167, Dhx33, Mir132, Mir212, 1700016P03Rik, Crk, Vps53, Blmh, Taok1, Flot2, Supt6, Sdf2, Ccnq, Pex12, Ddx52, Usp32, Mtmr4, Supt4a, Mrps23, Dgke, Utp18, Mbtd1, Nme1,
Nme1-nme2, Kat7, Gm11520, Mllt6, Rpl19, Cdk12, Coasy, Becn1, ENSMUSG00000065944, Dhx8, Tmub2, Eftud2, Dnaaf19, Kif18b, Cyb561, Gm9910, Amz2, Galk1, Jmjd6, Mettl23, Pgs1, Eif4a3, Chmp6, Baiap2, Gm11767,
Tepsin, Ndufaf8, Slc38a10, ENSMUSG00000085636, Oxld1, Ccdc137, P4hb, Aspscr1, Rab10os, Asxl2, 1110002L01Rik, Sf3b6, Hs1bp3, Pum2, Ddx1, Rock2, Gm49697, Rrm2, Trappc12, Cbll1, Ccdc71l, Ankmy2, Pnpla8, Gm47096, ENSMUSG00000064663,
1700031P21Rik, Mipol1, Prps1l3, Pnn, Fbxo33, Klhl28, Togaram1, Klhdc2, Trmt5, Slc38a6, Atp6v1d, Eif2s1, ENSMUSG00000112545, Exd2, S2bpcox16, Synj2bp, Gm17191, ENSMUSG00000091947, Zfp410, Gm47484, Fcf1, Arel1, Acyp1, Sptlc2, Slirp,
ENSMUSG00000079036, Gm10433, Gm48296, Hhipl1, Hsp90aa1, Mok, 4921507G05Rik, Mark3, 2810029C07Rik, Trmt61a, Pacs2, Tasor2, B3galnt2, Rala, ENSMUSG00000113528, Zkscan3, Zkscan4, Zfp322a, Gmnn, Riok1, Cage1, Slc35b3, ENSMUSG00000096932, Gcnt2, Pak1ip1,
A730081D07Rik, Hivep1, Secisbp2, Sema4d, Faf2, Ddx46, Hnrnpk, Rmi1, Naa35, Isca1, ENSMUSG00000089875, Gas1, Uqcrb, Ramacl, Gm17039, Gm28044, Zfp953, Fastkd3, Mtrr, Tent4a, Med10, Pdcd6, Arrdc3, ENSMUSG00000089827, Polr3g,
Mblac2, Tmem161b, A230107N01Rik, Zcchc9, Tent2, Ap3b1, Gm9776, Aggf1, Poc5, Gfm2, Nsa2, Btf3, Gm9828, Rad17, ENSMUSG00000052293, ENSMUSG00000078941, Arl15, 4833420G17Rik, Zbtb35, Top2b, Gm48163, Rpl15, Nkiras1, Saysd1, Ppp3cb,
1810062O18Rik, Ppif, Arf4, ENSMUSG00000090861, Pde12, ENSMUSG00000096052, Mir7672, Dcp1a, Eaf1, Mettl6, Ncoa4, Ercc6, Gnpnat1, Mettl3, Acin1, 1700123O20Rik, Thtpa, Nup58, Dleu2, ENSMUSG00000102151, Rnaseh2b, Chmp7, Rhobtb2, Slc39a14, Polr3d,
Mir320, Rcbtb2, Spry2, Timm8a2, Ggact, 4930594M22Rik, Mtmr12, Golph3, 1810049J17Rik, Drosha, 6030458C11Rik, ENSMUSG00000115355, Myo10, Zfp622, Vps13b, Pabpc1, Ywhaz, Gm16137, Rrm2b, ENSMUSG00000115249, Eny2, Nudcd1, Med30, Dscc1, Mtbp,
Mrpl13, 9130401M01Rik, Atad2, Phf20l1, ENSMUSG00000099958, Gfus, Puf60, Hsf1, Bop1, C030006K11Rik, Txn2, Nol12, Tomm22, Atf4, Xpnpep3, St13, Aco2, Phf5a, Poldip3, Rnu12, Ttll1, Rtl6, Atxn10, Hdac10, Redic1,
Zcrb1, Pphln1, 4833422M21Rik, Tuba1c, Tmbim6, Bcdin3d, Letmd1, ENSMUSG00000097827, Atg101, Zfp263, Naa60, Gm20695, Hmox2, Ubald1, Atf7ip2, Nubp1, Ppil2, Ube2l3, Ess2, Ranbp1, Trmt2a, Psmd2, Dnajb11, Tbccd1, Atp13a3,
Gm46560, Ncbp2, Ncbp2as2, Pigx, Cep19, Rnf168, Lrch3, Snx4, Sec22a, Hspbap1, Cox17, ENSMUSG00000095464, Tmem39a, Cd47, Nsun3, 4930453N24Rik, Zfp654, Cggbp1, Ltn1, Scaf4, Urb1, Synj1, Ifnar1, Gm49961, Morc3,
ENSMUSG00000116927, Vps26c, Ripk4, Prdm15, Rsph3b, Gm49719, Rsph3a, Gm1604a, 6530411M01Rik, Zfp53, Tedc2, Traf7, Snord60, Rab26os, Mapk8ip3, Tsr3, Gnptg, Wdr90, Atp6v0e, Kifc5b, Syngap1, Taf11, Anks1, ENSMUSG00000066170, ENSMUSG00000097714,
Gm26885, Gm36199, ENSMUSG00000118382, Hsf2bp, Kifc1, Vars1, Atp6v1g2, Nfkbil1, Polr1c, Yipf3, Abcc10, Mea1, Klhdc3, Pex6, Emilin2, Ndc80, Mettl4-ps1, Srsf7, Ttc39d, Thada, Epas1, ENSMUSG00000117361, Msh2, Ppp1r21, Arhgap12,
Esco1, Snrpd1, Rbbp8, Gm50069, Psma8, Trappc8, Slc25a46, ENSMUSG00000092124, Polr2d, Gm26533, Sft2d3, ENSMUSG00000089529, Camk4, ENSMUSG00000097710, Etf1, Paip2, Gm50163, Pfdn1, Ankhd1, Wdr55, Taf7, Tmed7, Eif1a, Grpel2, 1500015A07Rik,
Napg, Txnl1, Ptpn2, Rnmt, Mims1, Mapk4, Gm9925, BC031181, Gm50313, Dym, Ark2n, ENSMUSG00000056682, 1810055G02Rik, Gm36608, ENSMUSG00000117739, Tbc1d10c, Ppp1ca, Gm50251, Eif1ad, Banf1, Kat5, Malat1, Syvn1, Mark2, Tmem223,
Polr2g, Hnrnpul2, Ttc9c, Ubxn1, Snora57, 1810009A15Rik, Mir5136, Gm49416, Tmem216, Vps37c, Prpf19, Psat1, Gcnt1, D030056L22Rik, Smc5, Plgrkt, Il33, Cstf2t, Tnks2, Noc3l, Zfyve27, ENSMUSG00000117728, R3hcc1l, Bloc1s2, Hif1an,
Nolc1, Xpnpep1, Rab11fip2, ENSMUSG00000091378, Dclre1c, Camk1d, Nudt5, Cdc123, Gm13384, Bmi1, Abi1, Pnpla7, Mrpl41, Ndor1, Tmem203, Sec16a, 0610009E02Rik, Agpat2, Dipk1b, Ttf1, Rapgef1, Gle1, Set, Pkn3, Tbc1d13,
Crat, Ptpa, Uck1, Ciz1, Bbln, Slc25a25, Cdk9, Mir2861, Mir3960, Rabepk, Zbtb6, Golga1, Pkp4, Tank, Psmd14, Dcaf17, Mettl8, Sp3os, Scrn3, Cirsr, Itprid2, Timm10, Ambra1, Hsd17b12, Emc7,
Dph6, Gm13972, Rtf1, Wdr76, Mfap1a, Slc27a2, Sppl2a, Ap4e1, Bcl2l11, Morrbid, Snrpb, Pank2, Mcm8, Trmt6, Tasp1, Zfp133-ps, Rbbp9, Naa20, Fkbp1a, ENSMUSG00000087433, Rbck1, Xkr7, Commd7, Mapre1, Cbfa2t2,
Zfp341, ENSMUSG00000097602, Raly, Dynlrb1, Ergic3, 6430550D23Rik, Rab5if, 5430405H02Rik, Rpn2, Mroh8, Manbal, Lpin3, Gm16751, Ywhab, Pigt, Acot8, Zswim3, Slc35h1, Rnf114, Pard6b, Adnp, Osbpl2, Gata5, Dido1, Arfgap1,
Uckl1, Zfp512b, Pex2, Tpd52, Rpl22l1, ENSMUSG00000103827, Prkci, Actl6a, Ndufb5, Mrpl47, Afg2a, Nudt6, Plk4, Abhd18, 6430590A07Rik, Noct, ENSMUSG00000085174, Ufm1, Serp1, Eif2a, ENSMUSG00000106553, Shox2, Mettl25b, Isg20l2, Gpatch4,
Lmna, Msto1, Ash1l, Dap3, Gba1, Zbtb7b, Flad1, Tpm3, Gabpb2, Gm16740, Mindy1, Setdb1, Sf3b4, ENSMUSG00000097204, Dclre1b, Ap4b1, Gm43064, Phtf1, Phtf1os, Sars1, Prpf38b, Prmt6, Extl2, Slc30a7, Cdc14a,
Agl, Pde5a, Rpl34, Gm42997, Lamtor3, Gm43689, Stpg2, Pdlim5, Rpf1, Fubp1, Dnajb4, Tmem68, Tgs1, Rmdn1, Coq3, Casp8ap2, Pnrc1, Rars2, Orc3, Smim8, Aptx, Nfx1, Gba2, Rgp1, Clta,
Zcchc7, Ncbp1, Tstd2, Alad, Ccdc171, Rraga, Cdkn2a, Caap1, Mysm1, ENSMUSG00000086251, Tm2d1, ENSMUSG00000088548, Ube2uos, Cpt2, Nrdc, Spata6, Lrrc41, Uqcrh, Gm12951, Prdx1, Mutyh, Toe1, Ipo13, Ebna1bp2, Cfap57,
Ybx1, Gm37817, Zfp69, Sf3a3, Stk40, Ago3, Sfpq, Zscan20, Khdrbs1, Trnau1ap, Atp5if1, Gm12999, Stx12, Gm13033, Pigv, Zfp593, Eloa, ENSMUSG00000101493, Htr6, ENSMUSG00000110296, Micos10, Capzb, Zbtb17, Casp9, Prdm2,
Pramel12, Gm21411, Tmem201, Park7, Plekhg5, A430005L14Rik, Dffb, Cep104, Aurkaip1, Gatad1, Dbf4, Slc25a40, Ptpn12, Fastk, Chpf2, Cnpy1, Tyms, ENSMUSG00000101678, Gtf3c2, Gm43852, Uvssa, Poln, Haus3, Zfyve28, Cfap99,
Rnf4, Rgs12, D5Ertd579e, Otop1, Wdr1, Lcorl, ENSMUSG00000105459, Dhx15, 9230114K14Rik, Anapc4, Smim20, Rbpj, Slc30a9, Srd5a3, Ppat, Paics, Cenpc1, Uba6, Cox18, Gm9958, Ankrd17, Bmp2k, Gm9484, 5430416N02Rik, ENSMUSG00000098711,
ENSMUSG00000098793, Gm42690, Ccdc18, Tmed5, Zfp605, Golga3, ENSMUSG00000086247, Pus1, Tfip11, 2900026A02Rik, Alkbh2, Cabp1, Prkab1, Gm42853, Rbm19, Rpl6, Gm26205, Atxn2, Ppp1cc, Arpc3, Anapc7, Hcar1, Abcb9, Cdk2ap1, Tmem132c,
Mrps17, Crcp, Asl, Rabgef1, Tmem120a, Ywhag, Dtx2, Zscan21, Ap4m1, Mcm7, Dnaaf5, ENSMUSG00000086873, Gm16122, Ap5z1, Spdye4b, Rbak, Zdhhc4, ENSMUSG00000089889, Trrap, Zkscan5, Zfp655, Gm15409, ENSMUSG00000108207, Mios, Snd1,
Tmem209, Ssmem1, Ubn2, Kdm7a, Mrps33, Stk31, Hnrnpa2b1, Cbx3, Avl9, Kbtbd2, ENSMUSG00000108080, Rpia, Immt, Gm44771, 0610030E20Rik, Ggcx, Tgoln1, Loxl3, Dok1, Pcgf1, ENSMUSG00000079511, Ccdc142, Cnbp, ENSMUSG00000107798, Abtb1,
Gm15612, Gm44207, Gm20426, Mtmr14, Zfp422, B4galnt3, Gm20692, Phc1, Aicda, Gm5112, Grcc10, Rnu7, Mlf2, Cops7a, Nop2, Tnfrsf1a, Ndufa9, Recql, Golt1b, Etfrf1, Dnai7, Ergic2, 4732416N19Rik, Resf1, AU018091,
Leng8, D030047H15Rik, Zfp628, Zfp110, Zbtb45, Lig1, Zswim9, Nop53, ENSMUSG00000093249, Dhx34, Ccdc9, ENSMUSG00000086533, Fbxo46, Gm44698, Tomm40, Lncob1, Zfp94, Rps19, Akt2, Zfp780b, Dyrk1b, Plekhg2, Zfp14, Uba2, Zfp536,
Zfp719, Zfp819, 1700028J19Rik, 2410002F23Rik, Gm28496, Josd2, Vrk3, Zfp473, Pnkp, Med25, Nosip, Prrg2, Lin7b, Bax, Bcat2, Cyth2, Gm45444, Gtf2h1, Hps5, Spty2d1, Gm32031, Zdhhc13, Gm44627, Mtmr10, Gm45212,
1700011C11Rik, Sema4b, Iqgap1, Wdr73, Rps17, Tmem126a, Gm44907, Ankrd42, Gm37008, Alg8, Rps3, Snord15a, Pold3, Coa4, Fchsd2, Xntrpc, Rnf121, Xndc1, Trim6, Tmem9b, 4930431P19Rik, Gde1, Thumpd1, Lyrm1, Dcun1d3
